FAD biosynthetic process
Rattus norvegicus, Gene Ontology annotations

The chemical reactions and pathways resulting in the formation of FAD, the oxidized form of flavin-adenine dinucleotide.

Identifier: GO:0006747
Synonyms: FAD anabolism; FAD biosynthesis; FAD formation; FAD synthesis; oxidized flavin adenine dinucleotide biosynthesis; oxidized flavin adenine dinucleotide biosynthetic process
Parent terms: is a FAD metabolic process; is a flavin adenine dinucleotide biosynthetic process
Aspect: biological process
Evidence codes: IBA biological aspect of ancestor; IDA direct assay; IEA electronic annotation; ISO sequence orthology

Genes annotated directly (1):
- Flad1 (flavin adenine dinucleotide synthetase 1): involved in, IDA PMID:9211336; IEA; IBA; ISO
